Organism: Homo sapiens
Source: DSigDB
Evidence: approved drug, ChEMBL activity

Targets (2):
- ALDH1A1 (aldehyde dehydrogenase 1 family member A1): Potency 891.3 nM
- KDM4E (lysine demethylase 4E): Potency 12589.3 nM

Compound: pipobroman
